# citrullinemia

Organism: Xenopus tropicalis
Source: Alliance of Genome Resources disease annotations
Evidence codes: IEA electronic annotation

An inherited urea cycle disorder that involves the accumulation of ammonia and other toxic substances in the blood.

Associated genes (7):
- ass1 (argininosuccinate synthase 1): implicated via orthology, IEA based on Ass1 (Mmu), ass1 (Dre); IEA based on ASS1 (Hsa)
- arg1 (arginase 1): marker via orthology, IEA based on ARG1 (Hsa)
- slc25a15.2 (solute carrier family 25 member 15, gene 2): implicated via orthology, IEA based on SLC25A15 (Hsa)
- MGC108450 (MGC108450 protein): implicated via orthology, IEA based on SLC25A15 (Hsa)
- slc25a13 (solute carrier family 25 member 13): implicated via orthology, IEA based on AGC1 (Sce), Slc25a13 (Mmu)
- slc25a12 (solute carrier family 25 member 12): implicated via orthology, IEA based on AGC1 (Sce)
- slc25a18 (solute carrier family 25 member 18): implicated via orthology, IEA based on AGC1 (Sce)

Identifier: DOID:9273
Synonyms: argininosuccinic acid synthase deficiency disease; argininosuccinic acid synthetase deficiency; Argininosuccinic Acid Synthetase Deficiency, Complete; Argininosuccinic Acid Synthetase Deficiency Disease; argininosuccinic acid synthetase deficiency disease, partial; argininosuccinic acid synthetase deficiency, partial
Parent terms: is a urea cycle disorder
Child terms with annotated genes: classic citrullinemia (1); Citrullinemia Type 2 (2)
